# VAV3

Organism: Homo sapiens
Source: miEAA, miRTarBase mature

microRNAs (164):
hsa-miR-1180-5p, hsa-miR-1226-3p, hsa-miR-1226-5p, hsa-miR-1234-3p, hsa-miR-1250-3p, hsa-miR-125b-2-3p, hsa-miR-1266-5p, hsa-miR-130a-5p, hsa-miR-130b-5p, hsa-miR-138-2-3p, hsa-miR-148a-5p, hsa-miR-149-5p, hsa-miR-15a-3p, hsa-miR-1825, hsa-miR-185-3p, hsa-miR-186-5p, hsa-miR-18a-3p, hsa-miR-1908-5p, hsa-miR-1913, hsa-miR-193b-3p, hsa-miR-196a-3p, hsa-miR-199a-5p, hsa-miR-199b-5p, hsa-miR-204-5p, hsa-miR-211-5p,
hsa-miR-2115-5p, hsa-miR-2117, hsa-miR-214-5p, hsa-miR-23a-3p, hsa-miR-23b-3p, hsa-miR-23c, hsa-miR-27a-5p, hsa-miR-28-3p, hsa-miR-30a-3p, hsa-miR-30d-3p, hsa-miR-30e-3p, hsa-miR-3127-5p, hsa-miR-3130-3p, hsa-miR-3133, hsa-miR-3173-5p, hsa-miR-3178, hsa-miR-3183, hsa-miR-3194-3p, hsa-miR-324-3p, hsa-miR-34a-5p, hsa-miR-34c-5p, hsa-miR-3616-3p, hsa-miR-3616-5p, hsa-miR-3664-3p, hsa-miR-3670,
hsa-miR-378g, hsa-miR-3912-5p, hsa-miR-3925-3p, hsa-miR-3960, hsa-miR-425-3p, hsa-miR-4287, hsa-miR-4290, hsa-miR-4292, hsa-miR-4315, hsa-miR-4428, hsa-miR-4432, hsa-miR-4435, hsa-miR-4436a, hsa-miR-4436b-5p, hsa-miR-4457, hsa-miR-4482-3p, hsa-miR-4492, hsa-miR-4498, hsa-miR-449a, hsa-miR-449b-5p, hsa-miR-4508, hsa-miR-4511, hsa-miR-4518, hsa-miR-4529-5p, hsa-miR-4539,
hsa-miR-455-5p, hsa-miR-4634, hsa-miR-4645-5p, hsa-miR-4665-3p, hsa-miR-4667-3p, hsa-miR-4670-3p, hsa-miR-4673, hsa-miR-4680-5p, hsa-miR-4685-3p, hsa-miR-4685-5p, hsa-miR-4707-5p, hsa-miR-4717-3p, hsa-miR-4721, hsa-miR-4723-3p, hsa-miR-4733-3p, hsa-miR-4753-3p, hsa-miR-4793-3p, hsa-miR-4802-3p, hsa-miR-498-5p, hsa-miR-499a-5p, hsa-miR-5000-3p, hsa-miR-5001-5p, hsa-miR-500a-3p, hsa-miR-5088-3p, hsa-miR-5089-3p,
hsa-miR-513b-5p, hsa-miR-515-5p, hsa-miR-519e-5p, hsa-miR-520a-5p, hsa-miR-524-3p, hsa-miR-525-3p, hsa-miR-525-5p, hsa-miR-5587-3p, hsa-miR-561-5p, hsa-miR-573, hsa-miR-6078, hsa-miR-6079, hsa-miR-6084, hsa-miR-647, hsa-miR-6499-3p, hsa-miR-6499-5p, hsa-miR-6511a-3p, hsa-miR-6511b-3p, hsa-miR-663a, hsa-miR-671-5p, hsa-miR-6733-3p, hsa-miR-6741-3p, hsa-miR-6743-3p, hsa-miR-6748-3p, hsa-miR-6752-3p,
hsa-miR-6763-3p, hsa-miR-6769b-3p, hsa-miR-6771-5p, hsa-miR-6779-3p, hsa-miR-6783-5p, hsa-miR-6784-5p, hsa-miR-6785-3p, hsa-miR-6787-5p, hsa-miR-6789-3p, hsa-miR-6791-5p, hsa-miR-6798-5p, hsa-miR-6799-3p, hsa-miR-6804-3p, hsa-miR-6809-3p, hsa-miR-6828-5p, hsa-miR-6832-3p, hsa-miR-6837-5p, hsa-miR-6840-5p, hsa-miR-6842-3p, hsa-miR-6845-3p, hsa-miR-6846-3p, hsa-miR-6856-3p, hsa-miR-6865-3p, hsa-miR-6886-3p, hsa-miR-6892-3p,
hsa-miR-7107-5p, hsa-miR-7110-3p, hsa-miR-7113-5p, hsa-miR-7114-3p, hsa-miR-7160-5p, hsa-miR-760, hsa-miR-762, hsa-miR-766-3p, hsa-miR-7706, hsa-miR-8072, hsa-miR-892c-5p, hsa-miR-938, hsa-miR-939-3p, hsa-miR-98-5p
